Disease: Perrault syndrome 6
Species: Homo sapiens
Database: Alliance of Genome Resources disease annotations
Description: A Perrault syndrome that is characterized by sensorineural deafness in both males and females, with females also presenting with ovarian dysgenesis resulting in amenorrhea and infertility and that has material basis in homozygous mutation in the ERAL1 gene on chromosome 17q11.
Identifier: DOID:0080256
Synonyms: PRLTS6
Parent terms: is a Perrault syndrome
Evidence codes: IAGP association of genotype and phenotype

Associated genes (1):
- ERAL1 (Era like 12S mitochondrial rRNA chaperone 1): implicated, IAGP
